Synaptic term: postsynapse
Species: Homo sapiens
Database: SynGO
GO term: GO:0098794

Annotated genes (139):
- NRGN (neurogranin): PMID 1528865 (intacttissue, em, antibody)
- WASF1 (WASP family member 1): PMID 16190876 (cultneuron, confocal, overexpression)
- ADAM10 (ADAM metallopeptidase domain 10): PMID 17301176 (cultneuron, confocal, antibody)
- SNAP23 (synaptosome associated protein 23): PMID 20118925 (intacttissue, cultneuron, em, confocal, antibody)
- PPP1CC (protein phosphatase 1 catalytic subunit gamma): PMID 7724573 (intacttissue, em, antibody)
- BCL11A (BCL11 transcription factor A): PMID 17455301 (intacttissue, cultneuron, confocal, wb, generic, antibody)
- PTK2B (protein tyrosine kinase 2 beta): PMID 22973009 (intacttissue, confocal, antibody)
- PFN1 (profilin 1): PMID 15654839 (intacttissue, cultneuron, em, antibody)
- ARFGEF2 (ARF guanine nucleotide exchange factor 2): PMID 15198677 (intacttissue, em, antibody)
- FXR1 (FMR1 autosomal homolog 1): PMID 27770568 (intacttissue, hires, antibody)
- MAP2 (microtubule associated protein 2): PMID 2743390 (intacttissue, em, antibody)
- CALB1 (calbindin 1): PMID 15809430 (intacttissue, 2photon, frap, overexpression)
- ATP1A3 (ATPase Na+/K+ transporting subunit alpha 3): PMID 19082858 (intacttissue, confocal, antibody)
- RTN4 (reticulon 4): PMID 30040841 (intacttissue, em, confocal, generic, knockout, antibody); PMID 12853107 (intacttissue, em, antibody)
- APPL1 (adaptor protein, phosphotyrosine interacting with PH domain and leucine zipper 1): PMID 21236345 (cultneuron, confocal, antibody)
- KLHL17 (kelch like family member 17): PMID 12063253 (intacttissue, em, wb, generic, antibody)
- ACTR3 (actin related protein 3): PMID 15020595 (intacttissue, msms, generic, none); PMID 18430734 (cultneuron, wffluo, overexpression)
- CPEB3 (cytoplasmic polyadenylation element binding protein 3): PMID 17024188 (intacttissue, cultneuron, confocal, wb, generic, overexpression, antibody)
- SLC29A1 (solute carrier family 29 member 1 (Augustine blood group)): PMID 16226730 (intacttissue, em, generic, antibody)
- HSPA8 (heat shock protein family A (Hsp70) member 8): PMID 9878698 (intacttissue, em, wb, generic, antibody)
- INA (internexin neuronal intermediate filament protein alpha): PMID 9310396 (intacttissue, em, generic, antibody); PMID 25869803 (intacttissue, em, antibody)
- TFR2 (transferrin receptor 2): PMID 26880306 (cultneuron, confocal, antibody)
- EEA1 (early endosome antigen 1): PMID 17113235 (cultneuron, confocal, ip, antibody)
- TAOK2 (TAO kinase 2): PMID 28065648 (cultneuron, confocal, antibody)
- ARPC2 (actin related protein 2/3 complex subunit 2): PMID 18509026 (intacttissue, em, antibody)
- VPS35 (VPS35 retromer complex component): PMID 26521016 (intacttissue, cultneuron, nonneuron, confocal, wb, generic, ip, overexpression, antibody); PMID 29445238 (intacttissue, cultneuron, em, confocal, antibody)
- CTTN (cortactin): PMID 15548644 (intacttissue, em, confocal, antibody)
- NRG1 (neuregulin 1): PMID 24803543 (intacttissue, em, confocal, antibody)
- DBNL (drebrin like): PMID 11595038 (intacttissue, em, antibody)
- SPTAN1 (spectrin alpha, non-erythrocytic 1): PMID 11454415 (cultneuron, confocal, antibody)
- CPLX2 (complexin 2): PMID 10430466 (intacttissue, em, antibody)
- HNRNPK (heterogeneous nuclear ribonucleoprotein K): PMID 24990929 (cultneuron, confocal, antibody)
- NGDN (neuroguidin): PMID 22727665 (cultneuron, confocal, antibody)
- RPS6KB1 (ribosomal protein S6 kinase B1): PMID 14623952 (cultneuron, confocal, antibody)
- PTK2 (protein tyrosine kinase 2): PMID 22973009 (intacttissue, confocal, antibody); PMID 27518800 (cultneuron, confocal, antibody)
- RPL8 (ribosomal protein L8): PMID 23071613 (intacttissue, msms, antibody)
- CPSF2 (cleavage and polyadenylation specific factor 2): PMID 11980711 (intacttissue, cultneuron, confocal, wb, generic, antibody)
- NSMF (NMDA receptor synaptonuclear signaling and neuronal migration factor): PMID 18303947 (intacttissue, em, antibody)
- DNAJB1 (DnaJ heat shock protein family (Hsp40) member B1): PMID 9878698 (intacttissue, em, wb, generic, antibody)
- ARHGAP39 (Rho GTPase activating protein 39): PMID 24656827 (cultneuron, confocal, antibody)
- CYFIP1 (cytoplasmic FMR1 interacting protein 1): PMID 24050404 (intacttissue, em, antibody)
- PFN2 (profilin 2): PMID 17541406 (intacttissue, em, antibody)
- PAK1 (p21 (RAC1) activated kinase 1): PMID 12012157 (intacttissue, em, antibody)
- SLC18A2 (solute carrier family 18 member A2): PMID 8753875 (intacttissue, em, antibody)
- CDK5 (cyclin dependent kinase 5): PMID 11276227 (intacttissue, confocal, antibody)
- CALD1 (caldesmon 1): PMID 11134639 (intacttissue, em, antibody)
- WLS (Wnt ligand secretion mediator): PMID 24333843 (intacttissue, em, antibody)
- CACNB1 (calcium voltage-gated channel auxiliary subunit beta 1): PMID 19996312 (cultneuron, wffluo, overexpression)
- CDH1 (cadherin 1): PMID 21186356 (intacttissue, wb, generic, antibody)
- EIF4EBP2 (eukaryotic translation initiation factor 4E binding protein 2): PMID 11756682 (cultneuron, confocal, antibody)
- STX4 (syntaxin 4): PMID 27662481 (cultneuron, confocal, overexpression, antibody); PMID 24895134 (cultneuron, confocal, overexpression)
- RPLP0 (ribosomal protein lateral stalk subunit P0): PMID 23071613 (intacttissue, msms, antibody)
- LASP1 (LIM and SH3 protein 1): PMID 15372503 (intacttissue, cultneuron, em, confocal, wb, antibody)
- PARN (poly(A)-specific ribonuclease): PMID 22727665 (cultneuron, confocal, antibody)
- CPEB1 (cytoplasmic polyadenylation element binding protein 1): PMID 22727665 (cultneuron, confocal, antibody)
- ROR2 (ROR family WNT receptor 2): PMID 26003414 (cultneuron, confocal, antibody)
- PUM1;PUM2: PMID 15541314 (intacttissue, confocal, antibody)
- TRIM3 (tripartite motif containing 3): PMID 20352094 (intacttissue, cultneuron, confocal, wb, generic, antibody)
- NGEF (neuronal guanine nucleotide exchange factor): PMID 17143272 (intacttissue, cultneuron, confocal, generic, antibody)
- TRIO (trio Rho guanine nucleotide exchange factor): PMID 27907191 (intacttissue, cultneuron, confocal, wb, generic, overexpression, antibody)
- MYO5A (myosin VA): PMID 18311135 (intacttissue, generic, generic, generic, ip, rnai, overexpression)
- ARF6 (ARF GTPase 6): PMID 26731518 (cultneuron, confocal, antibody)
- EIF4G1 (eukaryotic translation initiation factor 4 gamma 1): PMID 12451124 (cultneuron, confocal, antibody)
- ERBIN (erbb2 interacting protein): PMID 23354328 (cultneuron, confocal, antibody)
- ALK (ALK receptor tyrosine kinase): PMID 22949158 (intacttissue, confocal, antibody)
- PPP1R1B (protein phosphatase 1 regulatory inhibitor subunit 1B): PMID 24058659 (cultneuron, hires, antibody)
- NOS1AP (nitric oxide synthase 1 adaptor protein): PMID 20357130 (cultneuron, confocal, overexpression, antibody)
- EIF4B (eukaryotic translation initiation factor 4B): PMID 25332164 (cultneuron, confocal, antibody)
- CAMKV (CaM kinase like vesicle associated): PMID 27796283 (cultneuron, confocal, wb, generic, antibody)
- CNN3 (calponin 3): PMID 11134639 (intacttissue, em, antibody)
- NAPA (NSF attachment protein alpha): PMID 11718992 (intacttissue, em, generic, wb, generic, antibody)
- COMT (catechol-O-methyltransferase): PMID 7617303 (intacttissue, em, antibody)
- PRKACA (protein kinase cAMP-activated catalytic subunit alpha): PMID 11716788 (intacttissue, confocal, antibody)
- CPEB2 (cytoplasmic polyadenylation element binding protein 2): PMID 23083740 (intacttissue, em, knockout)
- NCKAP1 (NCK associated protein 1): PMID 24050404 (intacttissue, cultneuron, confocal, wb, generic, antibody)
- NCS1 (neuronal calcium sensor 1): PMID 12351722 (intacttissue, em, antibody)
- APC2 (APC regulator of Wnt signaling pathway 2): PMID 21186356 (intacttissue, wb, generic, antibody)
- AP3D1 (adaptor related protein complex 3 subunit delta 1): PMID 20089890 (intacttissue, em, antibody)
- FLNA (filamin A): PMID 26972007 (cultneuron, hires, antibody)
- ATAD1 (ATPase family AAA domain containing 1): PMID 21496646 (intacttissue, cultneuron, confocal, wb, generic, antibody)
- PRKN (parkin RBR E3 ubiquitin protein ligase): PMID 15480834 (intacttissue, em, antibody)
- AGAP2 (ArfGAP with GTPase domain, ankyrin repeat and PH domain 2): PMID 28706196 (intacttissue, wb, generic, ip, antibody)
- ADD2 (adducin 2): PMID 9679146 (cultneuron, confocal, antibody)
- EPN1 (epsin 1): PMID 16320245 (intacttissue, em, antibody)
- ADD1;ADD2;ADD3: PMID 21435557 (intacttissue, confocal, antibody)
- CAPRIN1 (cell cycle associated protein 1): PMID 15858068 (intacttissue, cultneuron, confocal, antibody)
- STX3 (syntaxin 3): PMID 23395379 (cultneuron, hires, antibody)
- SIPA1L1 (signal induced proliferation associated 1 like 1): PMID 11502259 (cultneuron, confocal, antibody)
- DOCK10 (dedicator of cytokinesis 10): PMID 25851601 (intacttissue, cultneuron, confocal, wb, generic, antibody)
- PICALM (phosphatidylinositol binding clathrin assembly protein): PMID 15558718 (intacttissue, em, antibody)
- FXR2 (FMR1 autosomal homolog 2): PMID 27770568 (cultneuron, hires, antibody)
- TENT2 (terminal nucleotidyltransferase 2): PMID 22727665 (cultneuron, confocal, antibody)
- HNRNPA3 (heterogeneous nuclear ribonucleoprotein A3): PMID 15169875 (intacttissue, cultneuron, wffluo, msms, generic, overexpression)
- LRFN2 (leucine rich repeat and fibronectin type III domain containing 2): PMID 31368584 (intacttissue, cultneuron, em, confocal, antibody)
- PPP1CA (protein phosphatase 1 catalytic subunit alpha): PMID 7724573 (intacttissue, em, antibody)
- CYTH2 (cytohesin 2): PMID 30151872 (intacttissue, em, antibody)
- ARHGEF2 (Rho/Rac guanine nucleotide exchange factor 2): PMID 18399541 (intacttissue, em, antibody)
- HPCA (hippocalcin): PMID 20704590 (cultneuron, wffluo, overexpression)
- GIT1 (GIT ArfGAP 1): PMID 25284783 (intacttissue, cultneuron, confocal, ip, antibody)
- BEGAIN (brain enriched guanylate kinase associated): PMID 9756850 (intacttissue, cultneuron, wffluo, ip, y2h, antibody)
- NTRK2 (neurotrophic receptor tyrosine kinase 2): PMID 25632160 (cultneuron, confocal, overexpression)
- RGS7BP (regulator of G protein signaling 7 binding protein): PMID 27965545 (intacttissue, em, antibody)
- MYO5B (myosin VB): PMID 18984164 (cultneuron, confocal, antibody)
- ARHGEF15 (Rho guanine nucleotide exchange factor 15): PMID 28185854 (intacttissue, 2photon, overexpression)
- ELAVL1 (ELAV like RNA binding protein 1): PMID 26554012 (intacttissue, cultneuron, confocal, wb, generic, antibody)
- RAC1 (Rac family small GTPase 1): PMID 24352656 (cultneuron, confocal, overexpression); PMID 15800193 (cultneuron, confocal, overexpression)
- SPTB (spectrin beta, erythrocytic): PMID 11454415 (cultneuron, confocal, antibody)
- JAK2 (Janus kinase 2): PMID 22284190 (intacttissue, cultneuron, confocal, wb, generic, antibody)
- PTN (pleiotrophin): PMID 7955321 (intacttissue, em, antibody)
- DGKQ (diacylglycerol kinase theta): PMID 26748701 (intacttissue, cultneuron, confocal, wb, generic, antibody)
- RHOA (ras homolog family member A): PMID 24352656 (cultneuron, confocal, overexpression); PMID 21423166 (intacttissue, 2photon, overexpression)
- WASL (WASP like actin nucleation promoting factor): PMID 18430734 (cultneuron, wffluo, overexpression, antibody)
- FZD9 (frizzled class receptor 9): PMID 27402827 (intacttissue, cultneuron, confocal, wb, generic, antibody)
- PRKAR1B (protein kinase cAMP-dependent type I regulatory subunit beta): PMID 19447092 (intacttissue, 2photon, overexpression)
- GRIP1 (glutamate receptor interacting protein 1): PMID 9069286 (cultneuron, wffluo, antibody)
- WASF3 (WASP family member 3): PMID 16190876 (cultneuron, confocal, overexpression, antibody)
- CPLX1 (complexin 1): PMID 26019341 (intacttissue, confocal, antibody); PMID 10430466 (intacttissue, em, antibody)
- FILIP1 (filamin A interacting protein 1): PMID 25220605 (cultneuron, confocal, overexpression)
- CPEB4 (cytoplasmic polyadenylation element binding protein 4): PMID 17024188 (intacttissue, cultneuron, confocal, wb, generic, overexpression, antibody)
- HIP1R (huntingtin interacting protein 1 related): PMID 12650982 (intacttissue, em, wb, generic, antibody)
- ABL2 (ABL proto-oncogene 2, non-receptor tyrosine kinase): PMID 23365224 (cultneuron, confocal, overexpression)
- SH3GL2 (SH3 domain containing GRB2 like 2, endophilin A1): PMID 25771685 (intacttissue, cultneuron, em, confocal, wb, generic, antibody)
- MARK2 (microtubule affinity regulating kinase 2): PMID 21865452 (cultneuron, confocal, antibody)
- NAPB (NSF attachment protein beta): PMID 11718992 (intacttissue, em, generic, wb, generic, antibody)
- PRKAR2B (protein kinase cAMP-dependent type II regulatory subunit beta): PMID 24464040 (cultneuron, confocal, antibody); PMID 19447092 (intacttissue, 2photon, overexpression)
- GIPC1 (GIPC PDZ domain containing family member 1): PMID 16819522 (intacttissue, em, antibody)
- MYO9A (myosin IXA): PMID 26834556 (cultneuron, wb, generic, ip, antibody)
- DACT1 (dishevelled binding antagonist of beta catenin 1): PMID 20335472 (intacttissue, cultneuron, confocal, wb, generic, antibody)
- PLAT (plasminogen activator, tissue type): PMID 15496678 (intacttissue, cultneuron, wffluo, wb, generic, antibody); PMID 16555239 (cultneuron, wffluo, overexpression)
- SYT11 (synaptotagmin 11): PMID 22960622 (intacttissue, em, antibody)
- PURA (purine rich element binding protein A): PMID 28404748 (cultneuron, confocal, antibody)
- ACTR2 (actin related protein 2): PMID 15020595 (intacttissue, msms, generic, none)
- EIF4E (eukaryotic translation initiation factor 4E): PMID 12711090 (intacttissue, em, antibody); PMID 12711090 (intacttissue, em, antibody); PMID 15541314 (intacttissue, confocal, antibody)
- PSD2 (pleckstrin and Sec7 domain containing 2): PMID 15836626 (intacttissue, em, confocal, wb, generic, antibody)
- DYNLL2 (dynein light chain LC8-type 2): PMID 22328512 (cultneuron, wffluo, fret, overexpression)
- SEPTIN11 (septin 11): PMID 19380581 (intacttissue, cultneuron, em, confocal, generic, antibody)
- SPTBN1 (spectrin beta, non-erythrocytic 1): PMID 27220554 (cultneuron, hires, antibody)
- RAB17 (RAB17, member RAS oncogene family): PMID 24895134 (cultneuron, confocal, overexpression)
- CAMK4 (calcium/calmodulin dependent protein kinase IV): PMID 7477923 (intacttissue, em, antibody)
